Relations of Homo sapiens LINC01555 in MSigDB transcription factor motif sets, through Pathway Commons

LINC01555 has its expression controlled by GATA1; MEF2A.